KURAMOCHI
Homo sapiens, Harmonizome dataset GDSC Cell Line Gene Expression Profiles

Set type: cell line
Association: gene-cell line associations by differential expression of gene across cell lines
Measurement: gene expression by microarray

High expression (261):
DNAI7, BCAM, PUF60, SPTAN1, WLS, NCDN, AHDC1, KRAS, EMX2, LRRN2, EIF4G3, TM7SF3, ARHGEF17, VPS28, RERE, EXT1, BCAT1, DCAF8, RAPGEF3, GDPD5, ITM2C, AJAP1, DRC11, HMGN3, PAX8,
WNT6, MSLN, LOC257152, CILP, PYCR3, PEF1, GPATCH3, GPR20, TSC22D1, BMP7, LAPTM4B, CDH6, PODXL, PDLIM7, MED21, ACADVL, ZYX, IL11RA, LMOD1, CDC42, GPR162, COL9A2, TYW2, SRGAP3, NPR1,
GJA4, ADGRL3, ZHX2, LIMK2, TENM4, THBS3, NECTIN2, NMNAT2, FYN, LYPLA2, TRIM62, HSPG2, PEA15, APOA1, ELMO2, SOX17, OBSL1, TGM1, PHLDB1, EYA4, TP53, ADORA1, NDUFB2, PPFIBP1, EPS15P1,
TSKS, PLK3, TMEM160, FAM107A, BCL9, XRCC1, CSPP1, COL26A1, ID4, ZMYND8, LAMC1, CNOT4, SMG7, TRPV1, LOC440895, NSMF, IFT122, GJA8, EEF1D, C1QTNF3, SLC12A9, UBE4B, TEX12, RMST, ZBED2,
PTGS1, PILRB, SLIT3, PARD3, ZNF576, TMEM39B, SRGAP2, KPNA6, ZNF16, ABLIM1, GFUS, TAS2R9, NUCKS1, CASP9, KCND3, SLIT2, FIS1, ERBB4, TRAPPC9, ZNF696, FXYD7, ERF, FGF18, UBE2G2, KLRF1,
BHLHE41, HDAC1, HRG, PBX1, ZFPM2, SLC6A12, DACH1, HHIPL2, TLL2, MACF1, PLTP, CELSR2, STRN4, HDGF, NYNRIN, SLC25A13, ZNF148, ERI3, GFOD1, SUPT5H, TRIM38, COQ8B, SPON1, EPS8L1, DPEP3,
NCS1, ATP2B4, CAPNS1, GNG5, WT1, FGF3, MOSPD3, FPR3, RABAC1, ATP6V1B1, WFDC8, FBXO2, S100A4, OLFML1, IGFBP2, TCF7L1, PLPP3, EPB41L5, PTPRD, CA1, PRPF6, S100A13, TRPC4AP, IL36A, TAOK2,
PITPNM1, MYBBP1A, CHD3, SLC4A2, CLSTN1, LIMS1, ZNF34, LAMA5, NIPBL, MMP19, CRIP2, SAE1, IFT88, TBC1D9B, ZNF205, WT1-AS, RTN2, CAPN9, KAZALD1, COL18A1, ANO2, GNAT2, ENO3, RABGGTA, PTP4A3,
CRABP2, LRRC14, PLA2G2D, NAB1, CLCN2, GABARAP, IGF2BP2, APBB3, SBSPON, MAP3K6, G6PC1, TOMM34, FOLH1B, S100A1, INTS11, KIAA0319L, CYTH2, YWHAB, GPX3, POFUT1, ZC3H3, TNS2, FBXO46, TAGLN, MFGE8,
RFX3, IPO4, PEX14, PLIN1, PTK7, RNF2, ASAP1-IT1, SARS2, ZNF423, ZNF592, CLEC10A, OSBPL10, PLA2G2E, VENTXP1, BBOX1, LYPD1, RPL8, TNNT2, MYL9, KLK7, YME1L1, BRD8, PAQR6, FABP3, SCRIB,
IPO9, CASR, SCN7A, ACTN4, HIF3A, TBX19, VAMP2, FPR2, INTS3, SPHAR, STK38L

Low expression (145):
- ATP6V0A2 (ATPase H+ transporting V0 subunit a2)
- COQ3 (coenzyme Q3, methyltransferase)
- CLEC4E (C-type lectin domain family 4 member E)
- ZNHIT3 (zinc finger HIT-type containing 3)
- IER3IP1 (immediate early response 3 interacting protein 1)
- CNTN1 (contactin 1)
- PSMD11 (proteasome 26S subunit, non-ATPase 11)
- LOC642236
- CWC25 (CWC25 spliceosome associated protein)
- PARG (poly(ADP-ribose) glycohydrolase)
- ATG16L1 (autophagy related 16 like 1)
- DHRS7 (dehydrogenase/reductase 7)
- GIT2 (GIT ArfGAP 2)
- CYP27B1 (cytochrome P450 family 27 subfamily B member 1)
- NSA2 (NSA2 ribosome biogenesis factor)
- TMPRSS15 (transmembrane serine protease 15)
- ZDHHC6 (zDHHC palmitoyltransferase 6)
- RAD17 (RAD17 checkpoint clamp loader component)
- RNF113A (ring finger protein 113A)
- RPH3A (rabphilin 3A)
- SGK3 (serum/glucocorticoid regulated kinase family member 3)
- UTP6 (UTP6 small subunit processome component)
- LMAN1 (lectin, mannose binding 1)
- MCTS1 (MCTS1 re-initiation and release factor)
- GAS2 (growth arrest specific 2)
- AMZ2 (archaelysin family metallopeptidase 2)
- COMMD8 (COMM domain containing 8)
- CPM (carboxypeptidase M)
- MRPL40 (mitochondrial ribosomal protein L40)
- CDC5L (cell division cycle 5 like)
- CETN3 (centrin 3)
- FBXO9 (F-box protein 9)
- PRIM1 (DNA primase subunit 1)
- GNG13 (G protein subunit gamma 13)
- ZFAND5 (zinc finger AN1-type containing 5)
- GTF3C3 (general transcription factor IIIC subunit 3)
- PSMC6 (proteasome 26S subunit, ATPase 6)
- PLEKHA2 (pleckstrin homology domain containing A2)
- LSM14B (LSM family member 14B)
- SLC39A6 (solute carrier family 39 member 6)
- CALCOCO2 (calcium binding and coiled-coil domain 2)
- TMED2 (transmembrane p24 trafficking protein 2)
- GALK2 (galactokinase 2)
- RWDD3 (RWD domain containing 3)
- KIFBP (kinesin family binding protein)
- KIR3DL1 (killer cell immunoglobulin like receptor, three Ig domains and long cytoplasmic tail 1)
- CHRNA5 (cholinergic receptor nicotinic alpha 5 subunit)
- PENK (proenkephalin)
- PTPN9 (protein tyrosine phosphatase non-receptor type 9)
- SARNP (SAP domain containing ribonucleoprotein)
- SIRPA (signal regulatory protein alpha)
- THAP9 (THAP domain containing 9)
- DHX38 (DEAH-box helicase 38)
- XPO7 (exportin 7)
- MPHOSPH6 (M-phase phosphoprotein 6)
- NKX3-1 (NK3 homeobox 1)
- AVP (arginine vasopressin)
- MTMR7 (myotubularin related protein 7)
- PSMD10 (proteasome 26S subunit, non-ATPase 10)
- EFS (embryonal Fyn-associated substrate)
- IDH3A (isocitrate dehydrogenase (NAD(+)) 3 catalytic subunit alpha)
- ATP2C1 (ATPase secretory pathway Ca2+ transporting 1)
- SAA4 (serum amyloid A4, constitutive)
- NRBF2 (nuclear receptor binding factor 2)
- ARPP19 (cAMP regulated phosphoprotein 19)
- YTHDC2 (YTH N6-methyladenosine RNA binding protein C2)
- PEX12 (peroxisomal biogenesis factor 12)
- TFCP2 (transcription factor CP2)
- XPOT (exportin for tRNA)
- TMX1 (thioredoxin related transmembrane protein 1)
- PTPN11 (protein tyrosine phosphatase non-receptor type 11)
- LPGAT1 (lysophosphatidylglycerol acyltransferase 1)
- ATP11B (ATPase phospholipid transporting 11B (putative))
- PAFAH2 (platelet activating factor acetylhydrolase 2)
- MPP1 (MAGUK p55 scaffold protein 1)
- MARCHF5 (membrane associated ring-CH-type finger 5)
- IFNGR2 (interferon gamma receptor 2)
- GOLT1B (golgi transport 1B)
- TBC1D1 (TBC1 domain family member 1)
- FGL2 (fibrinogen like 2)
- UFL1 (UFM1 specific ligase 1)
- RASA1 (RAS p21 protein activator 1)
- SLC30A5 (solute carrier family 30 member 5)
- PTP4A1 (protein tyrosine phosphatase 4A1)
- HCCS (holocytochrome c synthase)
- SLC4A1AP (solute carrier family 4 member 1 adaptor protein)
- HMGCR (3-hydroxy-3-methylglutaryl-CoA reductase)
- CBL (Cbl proto-oncogene)
- VBP1 (VHL binding protein 1)
- AIRE (autoimmune regulator)
- HLCS (holocarboxylase synthetase)
- GPRASP3 (G protein-coupled receptor associated sorting protein family member 3)
- MMUT (methylmalonyl-CoA mutase)
- KNTC1 (kinetochore associated 1)
- MX2 (MX dynamin like GTPase 2)
- ERO1A (endoplasmic reticulum oxidoreductase 1 alpha)
- RIT1 (Ras like without CAAX 1)
- VPS4B (vacuolar protein sorting 4 homolog B)
- RHOT1 (ras homolog family member T1)
- PDS5A (PDS5 cohesin associated factor A)
- GLIPR1 (GLI pathogenesis related 1)
- MANEA (mannosidase endo-alpha)
- INSIG2 (insulin induced gene 2)
- ROBO3 (roundabout guidance receptor 3)
- USP15 (ubiquitin specific peptidase 15)
- LIG4 (DNA ligase 4)
- MAP2K1 (mitogen-activated protein kinase kinase 1)
- NCOA1 (nuclear receptor coactivator 1)
- SEL1L (SEL1L adaptor subunit of SYVN1 ubiquitin ligase)
- SOAT1 (sterol O-acyltransferase 1)
- CCDC47 (coiled-coil domain containing 47)
- GPRASP1 (G protein-coupled receptor associated sorting protein 1)
- EIF2S3 (eukaryotic translation initiation factor 2 subunit gamma)
- APOOL (apolipoprotein O like)
- CIAO2B (cytosolic iron-sulfur assembly component 2B)
- CYP2W1 (cytochrome P450 family 2 subfamily W member 1)
- MAGEB4 (MAGE family member B4)
- NDUFS4 (NADH:ubiquinone oxidoreductase subunit S4)
- PCID2 (PCI domain containing 2)
- ZBTB18 (zinc finger and BTB domain containing 18)
- MCOLN3 (mucolipin TRP cation channel 3)
- CYP51A1 (cytochrome P450 family 51 subfamily A member 1)
- ETFA (electron transfer flavoprotein subunit alpha)
- ANKRA2 (ankyrin repeat family A member 2)
- NFYB (nuclear transcription factor Y subunit beta)
- TXNL1 (thioredoxin like 1)
- VAMP7 (vesicle associated membrane protein 7)
- TAF9 (TATA-box binding protein associated factor 9)
- DIAPH2-AS1 (DIAPH2 antisense RNA 1)
- SERPINB9 (serpin family B member 9)
- CNOT7 (CCR4-NOT transcription complex subunit 7)
- HIVEP3 (HIVEP zinc finger 3)
- GJA10 (gap junction protein alpha 10)
- MC4R (melanocortin 4 receptor)
- PARP16 (poly(ADP-ribose) polymerase family member 16)
- MTMR9 (myotubularin related protein 9)
- WSB2 (WD repeat and SOCS box containing 2)
- ZNF177 (zinc finger protein 177)
- RELN (reelin)
- ATMIN (ATM interactor)
- SEC61G (SEC61 translocon subunit gamma)
- SLC23A2 (solute carrier family 23 member 2)
- SS18 (SS18 subunit of BAF chromatin remodeling complex)
- PDE5A (phosphodiesterase 5A)
- SCD (stearoyl-CoA desaturase)
